Gene list: Venous Malformation
Species: Homo sapiens
Database: Harmonizome dataset DisGeNET Gene-Disease Associations
Description: A vascular malformation resulting from a developmental error of venous tissue composed of dysmorphic channels lined by flattened endothelium and exhibiting slow turnover. A venous malformation may present as a blue patch on the skin ranging to a soft blue mass. Venous malformations are easily compressible and usually swell in thewhen venous pressure increases (e.g., when held in a dependent position or when a child cries). They may be relatively localized or quite extensive within an anatomic region. (Human Phenotype Ontology, HP_0012721)
Link: https://www.disgenet.org/browser/0/1/0/C0265950
Set type: disease
Association: gene-disease associations curated from genetic association studies
Measurement: genetic association by data aggregation from genome-wide association and other genetic association studies

Genes (36):
- PDCD10 (programmed cell death 10)
- ANGPT1 (angiopoietin 1)
- STAT1 (signal transducer and activator of transcription 1)
- AKT1 (AKT serine/threonine kinase 1)
- NTRK1 (neurotrophic receptor tyrosine kinase 1)
- GLMN (glomulin)
- CD274 (CD274 molecule)
- LGALS3 (galectin 3)
- CDC42 (cell division cycle 42)
- TEK (TEK receptor tyrosine kinase)
- MTOR (mechanistic target of rapamycin kinase)
- PLG (plasminogen)
- AGGF1 (angiogenic factor with G-patch and FHA domains 1)
- PIK3CG (phosphatidylinositol-4,5-bisphosphate 3-kinase catalytic subunit gamma)
- TM7SF2 (transmembrane 7 superfamily member 2)
- VEGFA (vascular endothelial growth factor A)
- ANG (angiogenin)
- GNAQ (G protein subunit alpha q)
- PDCD1 (programmed cell death 1)
- SLC2A1 (solute carrier family 2 member 1)
- ABL1 (ABL proto-oncogene 1, non-receptor tyrosine kinase)
- MAP3K3 (mitogen-activated protein kinase kinase kinase 3)
- CCM2 (CCM2 scaffold protein)
- PIK3CB (phosphatidylinositol-4,5-bisphosphate 3-kinase catalytic subunit beta)
- KRIT1 (KRIT1 ankyrin repeat containing)
- AR (androgen receptor)
- MTTP (microsomal triglyceride transfer protein)
- SMN2 (survival of motor neuron 2, centromeric)
- ANGPT2 (angiopoietin 2)
- SMN1 (survival of motor neuron 1, telomeric)
- PIK3CA (phosphatidylinositol-4,5-bisphosphate 3-kinase catalytic subunit alpha)
- PECAM1 (platelet and endothelial cell adhesion molecule 1)
- PIK3CD (phosphatidylinositol-4,5-bisphosphate 3-kinase catalytic subunit delta)
- VPS51 (VPS51 subunit of GARP complex)
- TWIST1 (twist family bHLH transcription factor 1)
- TAC1 (tachykinin precursor 1)
